Organism: Homo sapiens
Source: Harmonizome dataset HMDB Metabolites of Enzymes
Set type: metabolite
Association: protein-metabolite associations by manual literature curation
Measurement: association by literature curation

Genes (34):
PNLIP, APOA4, LIPC, PNLIPRP2, PLB1, CETP, MOGAT2, CES1, MOGAT3, SLC27A1, CPT2, MOGAT1, APOB, MTTP, CPT1A, LIPE, DGAT2, LPL, APOE, CEL, PNLIPRP1, LIPG, LIPA, P4HB, CD36,
LIPF, MGLL, DGAT1, PNPLA3, APOA1, APOC3, APOA5, CPT1B, PNPLA4

Gene set: TG(18:3(6Z,9Z,12Z)/20:4(5Z,8Z,11Z,14Z)/20:4(5Z,8Z,11Z,14Z))
Link: http://www.hmdb.ca/metabolites/HMDB53114
